kidney (part 2 of 5)
Rattus norvegicus, TISSUES (Jensen lab), experiments channel; confidence from 1 to 5

1: One of a pair of vertebrate organs situated in the body cavity near the spinal column that excrete waste products of metabolism, in humans are bean-shaped organs about 4 1/2 inches (11 1/2 centimeters) long lying behind the peritoneum in a mass of fatty tissue, and consist chiefly of nephrons by which urine is secreted, collected, and discharged into a main cavity whence it is conveyed by the ureter to the bladder. 2: Any of various excretory organs of invertebrate animals.

Identifier: BTO:0000671
Parent terms: is a excretory gland; is a viscus; part of urinary tract; part of urinary system
Aspect: BrendaTissueOBO

Genes annotated directly: confidence 1, BodyMap; MIT, continued:
Ddx20, Dnajc18, Ift80, Rbfox2, Fktn, Lgalsl, Hoxd10, Ift81, Ppp2r5c, Rdm1, Ahdc1, Lcor, Zfp267, Nelfa, Ntpcr, Slc39a10, Usp1, Mtg1, Rnls, Lsr, Krr1, Wwtr1, Ganc, Ing2, Smg9,
Qser1, Blzf1, Hdhd5, Rad1, Tbck, Chst2, Osgep, Trpv4, Nup205, Ddah2, Sema5a, Pex11g, Spry4, Prune1, Slirp, Dpp9, Cers4, Atxn7, Btbd3, Rfng, Fchsd2, Ttll12, Ablim3, Cnot7, Sc5d,
Rabggta, Slc38a1, Col27a1, Taok2, Pgm5, Thoc7, Sde2, Wdr6, Dpy19l3, Sgce, Ankrd52, Dalrd3, Rnft1, Slc35d1, Ncor2, G6pc3, Sae1, Cpne7, Snx30, Cideb, Esf1, Pabir1, Tceanc2, Cep192, Zfand2a,
Hoxb3, Rbsn, Ftsj1, P3h3, Wdtc1, Golga5, Cdc37l1, Rnf141, Plxnb1, Gfra3, Col5a1, Isyna1, Mbtd1, Irf2, Spata6, Tk2, Ints12, Rhbdd3, Mxra8, Znhit3, Pcgf3, Tfdp1, Fbxo7, Eif1a, Rhbg,
Lrwd1, Rfesd, Ggps1, Mpg, Ppm1h, Atf6b, Herpud2, Supt3h, Sppl3, Tfe3, Epb41l3, Memo1, Rwdd3, Q6TXE7_RAT, Pnpla7, Fem1a, Dync2i1, Zfp777, Pik3c3, Gtf2e2, Cmtm3, Sulf2, Strip1, Inppl1, Nsmce2,
Tbcc, Drosha, Pkd1, Edc4, Ndufaf4, Sfmbt1, Frk, Tmem41a, Luc7l1, Dkk2, Spast, Itgb2, Sorbs1, Mnat1, Sft2d1, Ccdc80, Gfra1, Sh3yl1, Rangap1, Naa30, Herc6, Dlg3, Acat2l1, Eny2, Dtd2,
Kat2b, Unc13b, Lsm12, Mindy1, Umps, Tspan14, RT1-A2, Napg, Zdhhc17, Pskh1, Tut1, Wdr43, Taf11, Sp1, Ccdc25, Fnip1, Sbf1, C13h1orf116, Mta3, Tp53i13, Cbx6, Ssbp4, Arid4a, Asb3, Ash2l,
Esrrg, Coq5, Ngef, Slc2a12, Tspan13, Hps3, Elof1, R3hdm4, Rhbdl3, Fbxw9, Sox6, Spring1, Neurl2, Rest, Cpsf2, Foxo1, C17h7orf25, Adamts1, Sap18, Tdrd3, Zbtb4, Fuca2, U2af1l4, Ascc3, Zbtb7b,
C18h5orf63, Tsen15, Slc16a5, Pigt, Slc10a7, Pnpla4, Slc71a2, Ildr2, Sec14l1, Mocs1, Rsf1, Tsr1, Pbx3, Cldn12, Kctd6, Pdss1, Pole4, Prmt9, Whamm, R3hdm1, Ints8, Slc22a4, Zfp219, Cdh6, Hoxb4,
Dnajc28, Nubp1, Plekhg3, Fam193b, Mgat4a, Tob2, Ighmbp2, Gle1, Cep15, Pkn2, Nadsyn1, Galnt3, Dhx8, Sos2, Rb1cc1, Bbx, Sike1, Rpl31l4, Hoxd9, Msl2, F1M7L9_RAT, Noc3l, Mfsd11, Kdsr, Prkca,
Atpaf2, Bcl7b, Zfp292, Mpi, Slc39a3, Rybp, Stxbp5, Zswim6, Exosc2, Khsrp, Slc67a2, Raph1, Asxl2, Rnaseh2b, Mrpl43, Caln1, Cables1, Slc75a1, Mtm1, Nab1, Jmjd8, Mageh1, Zfp46, Glipr1, Dexi,
Smim3, Timm8a1, Clec14a, Abhd1, Abhd11, Tbl3, Srebf1, Yipf5, Zmat2, Slc31a2, Ehd2, Rex1bd, Fam180a, Stn1, Pdgfrb, Brpf1, P4ha2, Chtop, Cldn3, Trim37, Tmem131l, Tceal1, Afap1l1, Prkaa1, Rab35,
Arglu1, Foxp1, Epb41l2, Strn, Zfp787, Mid1ip1, Wdr5b, C11h22orf39, Insr, Uspl1, Phc2, Ints15, Rnf8, Ccdc86, Ift38, Tsn, Rab22a, Ccdc134, Btbd9, Kptn, Vma22, C2h5orf34, Mblac2, Rn50_7_1164.1, F1M265_RAT,
Pdcd11, Homez, Wnt5a, Ceacam1, Fam107a, Stx18, Vrk3, Rps6kc1, Mef2c, RGD1311745, Tia1, Tnfrsf14, Yju2, P2rx4, Tmem43, Zup1, Pld6, Smad3, Lrrk2, C5h1orf174, Bbip1, Kat14, Flvcr2, Ddo, Rnf215,
Nt5dc1, Lemd3, Mre11, Lrrc29, Smc6, Desi1, Nmrk1, Tlk2, Farp1, Marveld1, Pum1, Rdh14, Tent2, Wdr7, Toe1, Nt5dc2, Cldn4, Emc4, Mfhas1, Myo1d, Atp8b2, Phactr2, Lig4, Myo7a, Pdia5,
Gart, Phf8, Nipal1, Chd1, Cpeb2, Efhd2, Ppil2, Tmem219, Eefsec, Dennd6a, Aplp1, Ttpal, Epm2aip1, Rtel1, C1h6orf120, Resf1, Phf20l1-2, Brd9, Tefm, Gpat3, Fbxo32, Eva1b, Lrch3, Med7, Sptb,
Prickle1, Pi4k2a, Smad5, Ube2k, Gcc1, Phf2, Slc25a12, Ecrg4, Lrrc75b, G3bp1, Pds5b, Cdc40, Wdr70, Creb3l2, Hmgxb4, Rbm15, Man1c1, Sun1, Ndufab1, Polr3h, Fars2, Peg3, Sec23ip, Sec24d, Fbxl4,
Zscan21, Bicral, Mif4gd, Nans, Hnrnpll, Xxylt1, Nmi, Fam53c, Ifi47, Dusp7, Septin9, Dctn5, Ttc12, Khdrbs3, Ankrd12, Slc25a33, Snrpc, Rrn3, Akap7, Bop1, Asf1a, Rpa1, Cpsf1, Bcr, Ppp3cc,
Tada1, Czib, Zbtb43, E2f6, Zfp618, Pogk, Pdrg1, Riok2, Iba57, Agfg1, Far1, Zc3hav1, Zfp68, Med8, Sf3b4, Capn10, Fzd4, Bin3, C1qtnf2, Pomk, Ap3s1, Fxr2, Scrib, Atxn1, Wdr19,
Nf2, Tmbim1, Slc22a15, Cadm1, Capn5, Akr1b15, Vasn, Lin52, Tmem179b, Nol7, Afap1l2, Pip5k1a, Psmg1, Ctcf, Zdhhc2, Dph6, Lyrm4, Cnpy3, Fndc3b, Mcam, Acox2, Klhl42, Bhlhe40, Phf20l1, Rfc3,
Kpna2, Zdhhc6, Snupn, Dennd1a, Asb7, Ccdc117, Cenpv, Ramac, Rad52, Arid1a, Rce1, Mtmr12, Tm4sf1, Them7, Ctps1, Chpf2, Carhsp1, Fbln1, Metrn, Dcbld1, Emilin1, Pacc1, Sirt5, Rpp14, Rhoj,
Terf2ip, Clptm1l, Dnajc4, Lypla2, Slc10a5, Ampd2, Cog3, RT1-CE10, Sfi1, Amz2, Ankrd9, Commd7, Creld1, M0RAR2_RAT, Cytip, Scnn1a, Med27, Stat6, Incenp, Sdad1, Pgam5, Rfxank, Yes1, Sgsm3, Trmt6,
Dnal4, Dhx29, Cebpd, Erg28, Arl16, Pacsin3, Sv2a, Polr1f, Dpcd, Lyset, Yae1, Clcn6, Uhrf2, Kifbp, Mospd2, Smo, Pgs1, Cd320, Prorsd1, Irak2, Gtf2f1, Zfp629, Med24, Atxn2, Tusc2,
Lmcd1, Cndp1, H2bc21, Slc9a4, Ppm1d, Magi1, Polr1h, Csnk1e, Snrnp48, Brd3, Tmem128, Septin10, Mrpl35, Orc3, Rab20, Phf14, Zfp276, Tspyl1, Tyrobp, Map2k7, Nudt13, Cacul1, Vps37a, Ufsp1, Acyp1,
Pnpt1, Tshz1, Zrsr2-ps1, Prxl2c, Cep63, Svip, Lancl2, Srsf4, Fech, Tmem186, Shf, Tsc1, Sik1, Gid4, Dctpp1, Nedd1, Etv3, Med31, Elovl2, Ufd1, Pde9a, Irf9, Zbtb7a, Pdxdc1, Polr3c,
Pop4, Coq10a, C10h17orf58, Cuedc2, Cfap410, Ifnar2, Alkbh3, Gphra, Map3k20, Pabpc4, Ercc5, Prdx4, Pfkfb4, Hyi, Ssh1, Gstm4, St3gal1, Mtmr1, Lmf2, Tmem9b, Rbm45, Chrd, Gon4l, Neurl4, Sack1h,
Tnpo3, Nop56, Arhgap12, Ctbp2, Itga2b, Slco2b1, Slc35f2, Trex1, Tstd3, Slc35e2b, Abtb2, Dhx33, Ell3, Zbtb9, Polr1b, Abcf2, Zfp827, Maip1, Pon3, Nif3l1, Rps6ka4, Usp6nl, Supt6h, Cstf3, D3ZQ01_RAT,
Hexim1, Ar, Pax2, C10h17orf75, Cfap298, Znhit2, Ptrh2, Bbs5, Parp8, Slc28a1, Mknk2, Cdpf1, Naa35, Zc2hc1c, Als2cl, Eef1e1, Ssbp2, Osbpl11, Ccn1, Tm7sf2, Flii, Ada, Ep400, Lysmd2, Ftcd,
Esrp2, Unc5cl, Rras, Xrcc4, Cbx4, Fam168a, Rilpl1, Zfp37, Btbd7, Slc25a19, Get1, Otud5, Nup93, Schip1, Hip1r, Rp2, Ints9, Phka1, Parp16, Fbxo25, Sap30bp, Acot8, Snx25, Wdr82, Lratd1,
Ube2z, Pwp2, Agk, Grem1, Galk1, Ilf3, Chmp4bl1, Frs2, Bcs1l, Shpk, Heatr5b, Pdik1l, Fbxo33, Pde3b, Vps54, Slx4, Tomm34, Ruvbl2, Otulin, Camk2g, Fn3krp, Smarca5, Taf2, Tmem132a, Golim4,
Rcor1, Gpn3, Cntf, Zfp142, Exoc3l2, Igtp, Ranbp9, Zdhhc13, Mrpl47, Agpat4, Nsmce1, Mpzl2, Rfc2, Arhgap42, Klhl8, Daglb, Ppil1, Erlin1, Axl, Zcchc17, Vps35l, Slc7a6os, Phlpp2, Rps6ka1, Mdk,
Arl13b, Zfp263, Anks1a, Cdc42bpg, Psmc3ip, Klhdc8a, Tab1, Setdb1, Pias1, Txndc16, Papolg, Rab11fip4, Cdc27, Drc10, Nckap1l, Borcs7, Idnk, Ypel2, Cyb5d1, Ift140, Slc37a3, Sfswap, Abcb4, Akt3, Tln2,
Pon2, Dazap1, Src, Cbll1, Abhd2, Thada, Abcc3, Me2, Cyb561d2, Trim65, Jpt2, Chic2, Calr3, Elp3, Stom, Baiap2l2, Znf846, Manbal, Trim34, Babam2, Cc2d1a, Stxbp2, Fdx2, Hgh1, Tanc1,
Mark2, Ift88, Medag, Adipoq, Fancc, Zfp609, Tmem18, Ctdspl, Slc22a17, Rbmxl1, Polrmt, Commd2, Trabd, Mrpl57, Arid2, Ccl6, Traf4, Srp19, Casc3, Evc2, Trib2, Ddhd2, Ankhd1, Srp9, Cul2,
Ipo11, Cfl2, Cebpa, Sco1, Med20, Dusp19, Atp11c, Fkbp14, Smarcd3, Ireb2, Mettl16, Gimap4, Sergef, Anapc10, Rab21, Atp6v1b1, Cxadr, Tank, Tfap2b, Dnaaf2, Arfgap3, Golt1a, Crnkl1, Exoc1, Mtfmt,
Bend7, Slc25a16, Rps6kb2, Pusl1, Rgs2, Zyx, Mex3c, Tbc1d19, Rbm15b, Irx3, Thap4, Gprasp3, Vrk1, Ddx56, Sdccag8, Dym, Snx33, Ica1, Cttnbp2nl, Abcb10, Ptrh1, Zcrb1, Trit1, Cnpy4, Krt80,
Amdhd2, Wdr46, Klf3, Mtmr9, Shank2, Fam193a, Gpank1, Ark2n, Nmral1, Ell2, Atg101, Erc1, Lims2, Kctd18, Zmynd8, Anks3, Idua, Micu1, Spidr, Tomm40, Snrpd2, Zfp639, Sned1, Sugp2, Clcn7,
Ltn1, Ice2, Amn1, Lsm1, Upf3a, Rell1, Uba2, Nudt7, Mpdu1, Dock1, Smoc2, Clpp, Usp45, Slc51b, Myo7b, Osbpl3, Mcm7, Atp8b1, Pan2, Ing1, Ubiad1, Fbxl20, Helb, Wdr81, Tnrc6a,
Srcin1, Cnot4, Cybc1, Polr3f, Rarb, Polr1a, Prdm4, Atp9b, Wwox, Echdc1, Smarcad1, Zfand1, Spryd4, Zbtb39, Mier1, Ofd1, Map2k4, Nkd2, Camsap3, Aen, Plekha8, Zfyve19, Mtf2, Spcs2, Rars2,
Gdf15, Wdr73, Alg13, Dcps, Slc19a2, Snx11, Dicer1, Rpia, Taf4b, Cry2, Sec63, Fam185a, Tacc2, Amotl1, Arhgap32, Zfp451, Aqp4, Cep19, Mzt2, Wdr75, Zdhhc7, Kpna3, Rsbn1, Vamp4, Casp4,
Dnmt3a, Emx1, Rarres2, Neu1, Pkdcc, Srr, Cdadc1, Uck1, Bcl2a1, Wdr33, Ankrd44, Fbxw17, Caskin2, Cachd1, Znrd1as1, Acaca, Cmtr2, Rpain, Cstf2, Nmnat3, Ccdc181, Rpap1, Bcor, C1h9orf85, Kctd1,
Ubox5, Slc35e3, Setd6, Otud7b, Dus3l, Aars2, Slu7, Trim33, Tmem175, Xab2, Slc44a3, Vps53, Dhps, Zscan29, Rgl3, Tgfbrap1, Ecm1, Per1, Krtcap3, Bambi, LOC100910057, Map3k11, Ribc1, Pex7, Slc12a8,
Usp46, Jrkl, Pdk1, Abhd13, Alkbh5, Nsun2, Srgap2, Snrnp35, Mrps35, Sim1, Fbxo11, Sfrp1, Traf7, Asph, Zbtb11, Tbc1d9b, Tmem17, Ankrd28, Mtx1, Siae, Dcph1, Pdxkl1, Ncf1, Npdc1, Slc39a7,
Kcnj10, Uckl1, Casd1, Josd1, Snx19, Polr3g, Rac2, Piga, Letmd1, Ppwd1, Oasl2, Fkrp, Tgfb2, Pip4k2b, Mafk, Ifngr2, Dstyk, Dis3l, Snx24, Tmem204, Spred2, Mipol1, Tssc4, Zfp746, Senp3,
Ren, Agap3, Gpn1, Pklr, Ehd3, Nek6, Clasp2, Zfp513, Paxbp1, Trim26, Cpn1, Tmco4, Inpp5a, Ppm1f, Cldn19, Elk1, Nme7, Tatdn1, Cfdp1, Zfp133, Fbxo28, Cdk11b, Prex1, Dync1li1, Dsp,
Hectd3, Zfp422, Surf6, B3gat3, Rpp40, Rnf115, Rbbp9, Acot9, Dipk1a, Snw1, Slc26a11, Lipe, Ccdc91, Ddx54, Srek1ip1, Cep57, Kmt2e, Map3k13, Rnf31, Nsd2, Zfp18, Cyb561, Emsy, Wdr35, Arhgef1,
Slc16a11, Zfp830, Rassf9, Lrrc8b, Tet2, Cdc42ep2, Tmem184c, Celsr1, Cfap20, Hars1, Specc1, Zc3h14, Fancl, Trim41, Tmed1, Per3, Cyp2t1, Dnajc2, Rnpc3, Xrcc6, Agl, Ppat, Ttc13, Rptor, Ehf,
Zfp868, Eif2a, Hspa14, Chd8, Ppp1r13b, Jak3, Tnip2, Nom1, Mlph, Serhl2, Exd2, Specc1l, Ufl1, Flrt1, Kdm2b, Pfdn6, Tbc1d8, Bbs7, Slc9a8, Znrd2, Atp8a1, Lpin2, Fbxo6, Sult2b1, Rpa2,
Ttc39b, Phlpp1, Nudt14, Smchd1, Med30, Cpox, Mcur1, Slc25a45, Ap4m1, Oosp1, Vps18, Mtmr4, Fam117b, Mov10, Trpm6, Heatr3, Snapc2, Trip4, Pip5k1b, Ccdc9, Jarid2, Tmed6, Xpo7, Pgm2, Tmed5,
Dedd2, Kctd3, Kbtbd2, Ppcs, Fam53a, Pus3, Zzef1, Slc35c2, Ddx55, Scrn2, Lrch1, Ptger4, Eri1, Slc39a5, Kiaa1755, Arl4d, Setbp1, Phf21a, Jrk, Bag2, Mrc2, Ccnq, Rnf168, Misp3, Greb1,
Rgmb, Tamm41, Get4, Alg14, Dcaf13, Dlc1, Neil1, Tspan5, Nsmaf, Dolpp1, Nop16, Efnb2, Comtd1, Nfya, Ctf1, Slc25a38, Cyth4, Trio, Zfp518b, Klhl25, Fgfr1op2, Hmgn3, Tap1, Adm2, Zfp1,
Arhgap22, C2cd2, Abcg3l3, Ppih, Ddx51, Poll, Ncln, C15h14orf93, F8a1, Rnf2, Acvr1b, Dcaf10, Miso1, Trmt1l, Psmd9, Sec24a, C10h1orf35, Sack1e, Esam, Retreg2, Cox19, Ppp2r5b, Cep68, Meaf6, Klhl5,
Wdr89, Pbrm1, Rnf126, Spout1, Trib1, Gcn1, Rnf217, N4bp2, Plxna2, Aasdh, Leng9, Tgfbr1, C5h1orf122, Elp5, Abcb7, Commd8, Med15, Zfyve1, Armc9, Pank4, Lancl1, Utp23, Cdc26, Dohh, Q7TQ77_RAT,
Tchp, Rela, Rap1gap, Baiap2l1, Ttc33, Armh3, Ccdc90b, Mau2, Mrpl49, Itfg2, Arpin, Pomt2, Eef1akmt1, F13b, Celsr2, Vps37d, Ndufaf7, Tmem254, Kctd10, Rilp, Srbd1, Tmem135, Atg3, Tmx3, Abt1,
St14, Chpf, Snapc1, Alkbh1, Lyar, Edc3, Atl2, Akap10, Krit1, Ldlr, Scnm1, Dpm1, Tle3, Tlr12, Qpctl, Tmem209, Gpd1l, Rnf185, Dda1, Cemip2, Ciz1, St7l, Atl3, Mff, Lama2,
Rnf170, Brd7, B3galnt1, Snrk, Gid8, Tmed3, Exosc4, Gnpda2, Pycard, Tnks, Hyal1, Arhgef5, Tnpo2, Gna11, Xpo4, Gpr160, Vps37b, Galnt7, Parp10, Zfp821, Upf3b, Tada2b, Spsb4, Tdrp, Cdc42ep4,
D2hgdh, Tyw1, Pcyt1a, Cinp, Mob3b, Ercc6l2, Thap7, Fam168b, Rabepk, Cwc15, Tmem68, Lclat1, Tmem64, Sorbs3, Cyb561a3, Ctsf, Tapt1, Mrm3, Larp7, Mterf2, Kctd17, Cdc42ep1, C2cd5, Dcaf4, Stag1,
Rhbdf1, Atf5, Atxn2l, Zfyve27, S100pbp, Mtmr7, Rpp30, Josd2, Nhlrc3, Bcl2l13, Cnih1, Abhd6, Srebf2, Zfp644, Slc4a1ap, Pgam2, Tmem94, Jade2, Limd2, Lyrm2, Tbx2, Mfsd8, Mlh3, Capn7, Med17,
Pigc, Fastkd2, Limch1, Cep83, Nfkb2, Gfm2, Clcc1, Adamtsl2, Znf768, Crb3, Necap1, Poglut3, Zmym6, Pik3r3, Wrap53, Uprt, Stard13, Tmem19, Large1, Setd5, Zfyve9, Cenpn, Cdk2, Sft2d3, Fetub,
Taf6l, Aimp1, Polr3d, Rab43, Irak1bp1, Xpc, Etfbkmt, Nt5c3b, Dhrs11, Ehbp1, Casp8, Enpp1, Rab11fip2, Sin3a, Pms2, Clasrp, Acbd6, Brat1, Zfp869, Lsm14a, Ubxn8, Kdm1a, Mysm1, Suds3, Ccnt2,
Pdgfb, Acer3, Nat8f5, Snrpa1, Rcn1, Isg15, Vsir, Gab1, Polr1c, Tmem38a, Gmds, Gsap, Sec16b, Arhgap27, Man2a2, Smndc1, Zfp691, Mterf4, Dnajc14, Esr1, Nabp2, Ebag9, Lrp4, Vil1, Tmem61,
Slc35f6, Atg4d, Zfp523, Klf15, Odf2, Gas2, Tyw5, Paip2b, Paox, Atg10, Gpatch8, Efl1, Saysd1, Marveld3, Trappc9, Lzic, Stard5, Rsu1, Abca7, Cnot9, Cyp2u1, Dcaf15, Zdhhc20, Slc39a9, Brd1,
Pgghg, Rbpj, Pld3, Gask1b, Cxcl11, Lcmt1, Miga2, Inpp1, Slc50a1, Gmeb2, Xpo6, Des, Smim8, Mphosph10, Rcc2, Ep300, Cdr2, Ttc21b, Cnot8, Ssna1, Med21, Slc25a40, Chek1, Syvn1, Nt5c,
Ibtk, St6galnac6, Msh6, Ckap4, Cops7b, Fcgr3a, Dop1a, Ppp1r16a, Ube2h, Eral1, Eogt, Tfcp2, Abcc2, Nup155, Ino80, Gprasp1, Dguok, Adgre5, Gsta6, Pias4, Naa38, Fkbp15, Ptdss2, Rhog, Mrps30,
Kcnb1, Usp53, Srf, Ubn2, Dcun1d4, Gulp1, F1LNG6_RAT, Wtip, Sil1, Gtf3c6, Lrrc57, Xrcc1, Ldb1, Sesn2, Tpd52l1, Itpkb, Klhl3, Mapk13, Snrpd1, Mga, Atp13a3, Ip6k2, Sdf2l1, Unk, Tp53inp1,
Rgl1, Hcls1, Fubp3, Rnpepl1, Agap1, Adgrl4, Ptk7, Ftsj3, Vta1, Pex16, Snap47, Pck2, Zfp157, Hdgfl2, Chm, Stx17, Snapc3, Pycr2, Grk5, Upf1, Isy1, Bcl6, Slx9, Farp2, Foxi1,
Tubb2a, Map4k5, Yaf2, Pgls, Frmd6, Haus8l2, Usp3, Tmem80, Commd4, Naaa, Cobl, Brd4, Ccnh, Zfp410, Lrrc42, Rn50_1_1359.1, Acer2, Epha2, Egfl6, Fxyd5, Crebzf, Hoxc6, Rnf145, Cnn2, St6galnac2,
Rnf38, Phc3, Shroom2, Ttyh2, Lzts2, Bbs1, Wipi1, Gpat4, Exosc10, Irf2bp1, Hspg2, Thap11, Bmp2k, Tacc1, Nup35, Tyms, Cstpp1, Zbtb44, Wdr5, Ildr1, Ogfr, Ecd, Dcaf7, Pwwp2a, Slc23a2,
Plekha2, Srfbp1, B4galt3, Clic5, Ccn2, Stx6, Alg6, Gimap9, Magoh, Flrt2, Ankrd33b, Bace1, Rlf, Banp, Spata2, D3ZUF0_RAT, Tmem11, Myof, Pno1, Tnfsf12, Adck2, Reck, Tomm40l, Fig4, Baiap2,
Tubgcp6, Ppp2r2d, Fgl2, Hspa2, Dgcr8, Dhrs7, Rpf2, Prima1, Rabl2, LOC684762-4, Scube3, Gskip, Trim47, Rbbp6, Camkmt, Cnot11, Dnlz, Dgkq, Atg7, Rcbtb2, Zfp444, Dcaf1, Rnf6, Pus1, Acox3,
Ift27, Pot1, Dnajc15, Spry2, 4933427D14Rikl, Ctnnal1, Kiaa1614, Hdac11, Cblb, Psmg4, Ogfod3, Cdc25a, Rcbtb1, Hspb2, Hpf1, Narf, Sbno2, Asb8, Fkbpl, Rbm14, Msl1, Arhgef10l, Zfp384, Sumf2, Tmem160,
Rgs10, Dnajc30, Magix, Lrp11, Poldip3, Uri1, Mapkbp1, Spint1, Ctnnbip1, Dnttip2, Zbtb17, Tmcc3, Tha1, Tmem115, Pex10, Smarcc2, Frrs1, Rflnb, Smap1, Ncoa1, Dmap1, Gca, Prrc2b, Naxd, Smpx,
Plcxd2, Psmg2, Cactin, Tfeb, Ulk3, Tec, Cisd2, Plxna1, Crybg1, Mcmbp, Dennd2b, Tsc22d2, Cep44, Orai3, Lyrm1, Spred1, Kmt2a, Prrg2, Entr1, Fbxl6, Agbl5, Cdkn2c, M0R701_RAT, Slc38a12, G4,
Sec24b, Bex1, Tslig2, Ccdc51, Gtf2h3, Ric8b, Stau1, Cln3, Uvrag, Ifi35, Lsp1, Smurf1, Tinagl1, Ctns, Sdhaf3, Ptar1, Npr3, Tra2a, Fbxw2, Rnd3, Mmp2, Ro60, Prmt3, Mrpl14, Slc5a1,
Tada3, Kat6a, Rap1a, Lpxn, Snrpa, Rapgef2, Msantd2, Parp9, Cutal, Utp14a, Ubxn6, Tlnrd1, Hepacam2, Ppp4r3a, Slfn9, Tbcel, Antkmt, Zdhhc1, Fam43a, Nr2c2, Lats1, Nup214, Nrf1, Rc3h2, Vsig10,
Amot, Ptpn18, Cramp1, rCG_42402, Olfml2b, Orai1, Ier3, Ndufaf6, Aff1, Shoc2, Tmtc3, Abhd17b, RT1-T24-3, Heatr5a, Fem1c, Vav3, Inpp5j, Flywch1, Cul9, Nlk, Zfp212, Dnajb12, Sema3g, Tulp3, Cebpz,
Poglut2, Dleu7, Fto, Vgll4, Ercc3, Tdg, Sgf29, D4A7B1_RAT, Trmt10c, Zfp512b, Rcan3, Cul4b, Garre1, Atg9a, Phip, Xpa, Slc41a1, Kbtbd4, Iffo1, Dync2i2, Pced1a, Glcci1, Plxnd1, Slc39a13, Ess2,
Setd4, Casp9, Vwa2, Thoc5, Kcnj8, Mdn1, Smim19, Pde8a, Trim11, Ppp1r7, Polr3b, Virma, Eif4g3, Ndufaf5, Ppp1r26, Ttll4, Clock, Lrrc41, Orc2, Gsdmd, Man1b1, Rsbn1l, Epha4, Yeats2, Trnt1,
Cdc16, Ca8, Hdhd3, Cab39l, Ankzf1, Apbb3, Lars1, Zxdc, Cep95, Cradd, Uqcc1, Pgap3, Lysmd1, Zcchc24, Mapkap1, D3ZX99_RAT, Cog1, Angel2, Ppara, Telo2, Nck1, Npm3, Pigh, Ttc23, Mrps28,
Stk38l, Jmy, Psmb6l1, Gpm6a, Notch2, Spty2d1, Suco, Nudt22, Rnaseh2c, Stx16, Cebpzos, Gpatch1, Topbp1, Nup160, D4AEJ1_RAT, Abcg1, Iftap, Hacd2, Cyp2c24, Tpgs1, Pcgf5, Ipo4, Fbxo8, Samd8, Lsm10,
Trmt1, Wee1, Gcnt2, Pik3ap1, Hace1, Pjvk, Pi4k2b, Nectin2, Efnb1, Hdac5, Nob1, Cacnb4, Mindy3, Slc15a3, Tnfaip2, Dusp12, Micall1, Antxr2, Mrpl42, Gabrp, Gps2, Mrpl39, Vps26b, Mrap, Enoph1,
Cyb5r1, Ocel1, Aak1, Rgs3, Rmc1, Gtf3c3, Nxt2, S1pr3, Morn2, Cdk12, Snrnp40, Ttc38, Sema4g, Tcaf1, Ints4, Cpeb3, Apip, Cyp2d1, Fam204a, Fiz1, Bmpr1b, Zfp213, Smc5, RT1-T24-4, Large2,
Cdc14a, Zfp598, Swsap1, Baz1b, Zfp266, Abi1, Usp25, Trim25, Abhd5, Galc, Aar2, Nupr2, Abhd3, Ubqln2, Tm6sf2, Rprd1a, Zfp512, Dzip1l, Rbm7, Nup43, N4bp1, Rint1, Slc25a44, Tbc1d4, Slc2a13,
Tsku, Nmt2, Itga3, Arap1, Zfp318, Slc36a1, Exoc8, Carm1, Utp11, C1h9orf40, Dip2c, Nceh1, Kifap3, Arhgap21, Cd4, Megf11, Lrrc47, 2510039O18Rikl, Jmjd7, Ifitm1, Dnajc9, Tbc1d14, Vars1, Slc17a5, Ift52,
Nol9, Ppp2r5e, Peli1, Cep89, Cep131, Hmbox1, Fhl1, Npc1, Spin1, Mrps12, Fam20b, Endog, Hus1, Rapgef5, Parn, Patz1, Cyld, Acp6, Zfp414, D3ZC89_RAT, Hsd17b2, Tob1, Ccdc82, Mroh1, Chmp6,
Erbb2, Cdkn2aip, Ankrd49, Fam234b, Dmwd, Ints11, Ap1m2, Llgl1, D3ZJD3_RAT, Lpar6, Wrn, Fbxw8, Arhgef2, Ap5b1, Tsr2, Mmp15, Tmem222, Pik3cb, Ubap1, Afg2a, Ca7, Trappc2, Ehmt1, Lrp1, Metap2,
Sema4a, Ntn1, Stk40, Tgds, LOC100911110, Ezh1, Naa40, Med18, Stam2, Sh3gl1, Appl1, Agpat5, Aip, Pdzd2, Col8a2, Gba2, Pdss2, Tp53inp2, Sowahc, Gopc, Pigo, Mob1b, Gpsm2, Prkrip1, Mon1a,
Rapsn, Btc, Stard4, Tyw2, Rbms1, Dlg5, Zfp865, Snap29, Wfs1, Gltp, Hoxb7, Lurap1l, Lrrc8e, Tbc1d31, Oxsr1, Chrac1, Nhsl3, Rnf144b, Map4k2, Abhd12, Smcr8, Pkp3, Tdp2, Mrpl19, Nop58,
Stx2, Dennd1b, Zfp24, Pik3r4, Stat5b, Kif3a, Plekhb1, Zfp496, Vps11, Osmr, Csf1, Aebp2, Lto1, Ccdc97, A0A0H2UHT7_RAT, Ints5, Fam98c, Fundc2, Epc1, Slc39a14, Gpatch2l, Ankrd42, Rad17, Ccr10, Rabl6,
Mims2, Slc35a2, Hacl2, Dvl2, Frzb, Zer1, Ercc6, Mettl25b, Ptges, Cdh5, Mcat, Mcoln3, Robo2, Cpsf6, Tecpr1, Tmem60, Spsb3, Klhl21, Pafah1b3, Pnkp, Il11ra1, Nphs1, Rn50_13_0829.4, Ptger1, Snx15,
Msantd5, Bod1, Pigy, Dtx3, Cep70, Lamc1, Trappc11, Mul1, Ap1ar, Wdr91, Supt4h1, Sdr39u1, B9d2, Mybl1, L2hgdh, Dnajb6, Rere, Tmem216, Cherp, Ttc9c, Blvrb, Nanp, Riox2, Bach1, Slc2a8,
Ring1, Pes1, Nrbf2, Znf750, Mtmr14, Slc25a25, Cdyl, Ccl19, Tmem185a, Secisbp2, Msrb2, Ammecr1l, Muc20, Fhod3, L3mbtl3, Crocc, Ubfd1, Pelp1, D4A6V3_RAT, Ppfia1, Hdac3, Nrp2, Cebpg, Mettl5, Kiaa0232,
Arhgef10, Bzw2, Arhgef16, Fem1b, Gtf2a1, Mrpl46, Lrsam1, Vipas39, Alyref, Pigw, M0RDP8_RAT, Tti2, Slc35b3, Atad3a, Armc10, Rcsd1, Pbx1, Tbl2, C15h14orf119, Klc2, Yod1, Chd3, Btaf1, St6galnac4, Alkbh7,
Rangrf, Tmub1, Plekhh1, Rcl1, Tmem87b, Elp4-ps1, Pcnx1, Gjb1, Rfc5, Zfp688, Gda, Edrf1, Noa1, Pan3, Erap1, Ptpn14, Ttc4, Bbln, Islr, LOC102547287, Arid1b, Slc45a4, Gna13, E2f4, Tmub2,
Ints6, Ddx42, Smlr1, Dctn6, Arvcf, Pdcd4, Gtf3a, Cep78, Gsdme, Hs3st1, Mef2a, Ube4b, Pagr1, Nsrp1, Plekhh3, Rrp9, Cnot12, Col6a6, Tbl1x, Serpinb8, Atg5, Asns, Trmt2a, Smyd5, Fbxw4,
Ptmal5, Tmem117, Fam133b, Pdzd8, Klhl12, Shprh, Irf2bpl, Sall1, Bap1, Vwa1, Pmvk, Dbr1, C5h1orf50, Cmah, Vps26c, Prr5, Itpr2, Ulk2, Kctd2, Golga1, Arfip2, Plscr4, Rbm18, Epb41l4a, Atp6v1c2,
Luzp1, Zbtb41, Lrrc14, Ttc39c, Atraid, Edem2, Gcnt1, Abraxas1, Pard3b, Tmem62, Eif4enif1, Plgrkt, Plp2, Rasl12, Slc17a2, Smarcd2, Pla2g15, Oscp1, Elp1, Exoc4, Enpp4, Smyd2, Fyco1, Pmf1, Smco4,
Zbtb6, Akap9, Tsen54, Usp38, Cyth1, Ankrd10, Nosip, Scd2, Hook2, Tmt1a, Bloc1s5, Yeats4, Gemin8, Rffl, Dcp1a, Sgcb, Cklf, Lysmd3, Coq4, Cfap97, Rps19bp1, Igsf10, Slmap, Prcc, Slc35c1,
Rimbp2, Jpt1, Mpv17, Kdm5a, Zfp715, Ddx27, Mrps17, Wrap73, Hemk2, Urad, Btf3l4, Klhl18, Shtn1, Mphosph6, Bcap29, Plekho2, Rbm27, Syde2, Ippk, Dock7, Nln, Pinx1, Rn50_X_0635.3, Cxhxorf38, Tnfrsf1a,
Rassf1, Prrc1, Myo5c, Wdr47, B4galt7, Dph5, Ttc7b, Rab25, Bbs10, Morc3, Ptpn12, Gga3, Guf1, Ppp6r2, Gcm1, Ppan, Tfam, Nup85, Usp39, Rab3il1, Smc2, Sprtn, Traf3, Mmgt1, Satb2,
Itga9, Phtf2, Smim22, Ebp, Abcb8, Rmi1, Trim24, Ddx52, Rabgap1, Sp110, Hnrnpr, Pcf11, Cpm, Rhbdd2, Camsap1, D3ZU48_RAT, Ift57, Rnf26, Dnaaf5, Afg3l2, Bcl10, Sntb2, A3galt2, Faap20, Arsl,
Ralgps2, Galnt14, Mettl3, Nudt8, Kif2a, Cspg4b, Pkd2, Strap, Chchd7, Nedd4l, Avpi1, Ophn1, Mycbpap, A4galt, Ube2j1, Rnf41, Gpr180, Katna1, Rbm33, Mertk, Ythdf2, Vps9d1, Ripor1, Mmp14, Slc60a1,
Hdip1, Phf23, Ccdc22, Cirsr, Scyl3, Top1mt, Prpf19, Pex26, Socs6, Rapgef1, Phospho2, Tspan6, Zfp709, Yars1, Eps15l1, Tmco6, Slc61a1, Gadd45gip1, Lmo4, Pak1ip1, Ripk1, Hivep1, Top3a, Irx1, Gmcl1,
Gorab, Pltp, Men1, Arel1, Pgm3, Laptm4b, Braf, R3hdm2, Eepd1, Sema3c, Glt8d1, Wdr20, Secisbp2l, Pop7, Tmem97, Erich1, Fermt1, Galnt12, Coa7, Hif1an, Chmp4b, Echdc2, C1qtnf5, Pxylp1, Ankrd17,
Cdip1, Bax, Zfp623, Tent4b, Polr3e, Wbp4, Alg2, Msh3, Eloa, Yipf2, Ankrd50, Brd10, Agps, Tmem258b, Kif16b, Adck1, Slc52a2, Cwc27, Ptch1, Qrsl1, Cdk6, Ncoa5, She, Dolk, Rnf121,
Cdk14, Sema4d, Rnf34, Nfu1, Hltf, Numb, Tcirg1, Hspbp1, Map4, Proz, Usp12, RT1-CE7, Timm22, Safb2, Daam1, Ppl, Gja1, Gas2l1, Keap1, Klhl2, Hmx2, Pabpn1, Kdm1b, Ubxn2a, Rundc1,
Hexd, Hddc3, Sertad3, Krabd3, Nebl, Sugt1, Iqce, Trmt10b, Snx27, Bysl, Marchf3, Cilk1, Agfg2, Sun2, Sh3bp4, Npepl1, Bcl9l, Atf7ip, Necap2, Acbd3, Ssx2ip, Gtpbp10, Bub3, Tle2, Srp72,
Zfp717, Gmeb1, Gpkow, Wdr12, Fastkd1, Slc16a10, Zfyve16, Tspan18, Col6a1, Mfsd4b3, Mkrn1, Angptl8, Bcl7c, Kdm8, Mettl23, Bag4, Nhs, Ttl, Dhdds, Tmem39a, Zhx1, Chmp7, Cyth3, Fam184a, Pum3,
Siah1, Rmdn2, Rab32, Fam76a, Cog8, Cyyr1, Sbspon, Alg1, Cryzl1, Ltbp4, Limd1, Sgpl1, Mid1, Ap5m1, Hapstr1, Stxbp6, Fnbp1, Cbx7, Ddx18, C2h1orf52, Ube2e1, Rab40b, Hectd4, Scin, Brwd1,
Echdc3, Spns1, Slc49a4, Loxl2, Atp6v0d2, Mrps27, Ppie, Creb3, Ebf1, Ccdc9b, Exosc3, Nucb2, Zfp503, Naglu, Septin11, C5h9orf152, Prkd1, Zc3h18, Nploc4, Them6, Ctdnep1, Klhl7, Ap1s3, Bbs9, Hemk1,
Spire1, Cxcl10, Rcc1l, Faxdc2, Wasf3, Rusc2, Mfap1a, Nkiras1, Chmp4c, Emc6, Ddx47, Bptf, Nid2, Kansl3, Acacb, Gas1, Slc16a2, Mrpl51, Efcab14, Smg7, Stk10, Exosc9, Zfpl1, Ncald, Nipal2,
Rhoq, Ercc2, Foxj2, Eml3, Cplx2, Tm2d3, Hps1, Smarce1, 6430548M08Rikl, Fli1, Akap17b, Slc38a10, Mettl1, Anapc7, Mettl18, Ankh, Il10rb, Rwdd2b, Mast3, Rragc, Ssh3, Psmf1, Gmfg, Zbed3, Vangl1,
Aptx, Smad6, Brf2, Dach1, Myh10, Pml, Ebpl, Birc2, Ppp2r3c, Orc5, Als2, Fkbp5, Map3k5, Pard3, Rbm6, Zbtb22, Myo19, Dyrk1b, Sclt1, Slx1b, Daxx, Cnih4, Sertad2, Sav1, Fam98a,
Wwc3, Rasa1, Gzf1, Dhcr24, Vbp1, Gtpbp3, Pip4k2a, Tmem45b, A0A096MK99_RAT, Malsu1, Mrs2, Elmod3, Cacng5, Nopchap1, Zfp612, Snapc5, Wdsub1, Lrig3, Stx3, Fhip1a, Chchd5, Acot4, Glrx, Pitrm1, Gatc,
Rnf152, Tet3, Iws1, Pcnx3, Cdkal1, Cstf2t, Rdh10, Rap1gap2, Tomm70, Zfp955a, Cwf19l1, Vac14, Cul5, Stim1, Glis2, Zc3h3, Nicn1, Arb2a, Nkain1, Slc25a43, Dqx1, Taf13, Abcc4, Ciao3, Dip2a,
Uck2, Etv1, Pmm1, Mrm1, Tyw3, Rasl10a, Zfp239, Copz2, Las1l, Arhgap8, Lin37, Gpt, Pank2, C1h11orf98, Ube2q1, Dmac2l, Nagk, Gal3st1, Zmym1, Parp6, Hspa4l, Pithd1, Rab9a, Zranb1, Nfkbib,
Ces1a, Snx12, Gtf2h1, Pqbp1, Slc7a8, Arid3a, Yrdc, Mrps26, Cse1l, Mcf2l, Tfip11, Tmem192, Pomt1, Steep1, Vps16, Mtpap, Wwp2, Myct1, Rbms3, Prorp, Rabgef1, Pola1, Mrpl21, Akt1s1, Kiz,
Sptssa, Arhgap10, Xpnpep3, Rnf146, Smg6, Kctd9, Cnnm3, Stc1, Pcnt, Rrs1, Napepld, Il17ra, Tmcc1, Itpk1, Nudt5, Cacfd1, Dmac1, Gmppa, Otud3, Rap2c, Taf7, Hormad2, Ambra1, Lsm4, Dpy19l4,
Rusf1, Tmem171, Prpf4, Mtrf1, Uxs1, Supt7l, Lrrc45, Tmem164, Cstf1, Stimate, Pheta1, Gemin2, Tbc1d5, Zfp346, Arhgef15, Tubgcp5, Lratd2, Heatr6, Cxcl12, Txlng, Cdkn1b, Slc17a4, Jam3, C19h1orf198, Immp1l,
Snrnp25, Hmg20a, Them4, Ino80c, Vsig10l, Ubqln4, Thrb, Il17rc, Adcy9, Polg, Ift122, Ccdc127, Wscd1, Med16, Rft1, Mzt1, Wtap, Nelfe, Dvl1, Zbtb14, Rtf1, Tmem178a, Kyat3, Pptc7, Ubxn2b,
Rbm25l1, Efemp2, Sowahb, Tmem165, Prkci, Sharpin, Gnl2, Xaf1, Klhl13, Faap100, Dedd, S100a13, Tango6, Opa3, Ninl, Dcun1d1, Fbxo46, Stk4, Lmo2, Nap1l3, Usp54, Arhgap31, Scmh1, Ccar2, Wdr83,
Socs5, Ccdc32, Ubac1, Arl14ep, D3ZWF4_RAT, Nutf2, Sephs1, E4f1, Arhgef18, Naa25, Fhip1b, Peli2, Hint3, Vcl, C20h21orf58, Bbs4, Msl3, Plbd1, Rhpn2, C1qa, Ddx41, Zfp799, Actr1b, Vopp1, Ppp4r1,
Kin, Nfic, Hs1bp3, Sipa1l2, Ptges2, Dtnb, Denr, Slc35e1, Crip1, Cggbp1, St3gal4, Ccdc66, Vps50, Chmp2b, Rnf220, Ncoa3, Zmat5, Gemin5, Pde7a, Srp14, Mpp7, Ssbp3, Carmil1, C13h1orf74, Tollip,
Dhx16, Cwc22, Zzz3, Srcap, Lin54, Mad1l1, Ppil4, Zbtb35, Mrps24, Tymp, Tom1l1, Ndc1, Med10, Slc39a11, Mkks, Aldh5a1, Gtpbp1, Rad9a, Clp1, Twsg1, Zgpat, Fbxo4, Uros, Colgalt1, Ctr9,
A0A0G2K5H6_RAT, Phtf1, Mettl17, Tmem259, Ap4b1, Ankrd37, Nars2, Zfp282, Tbc1d22a, Slc30a5, Nvl, Adamtsl4, Cldn15, Thoc1, Dmrtc1c1, Rgl2, Tas1r1, Ing3, Rnf123, Osgepl1, Tstd2, Pex1, Zdhhc16, Pcdh17, Prss12,
Efhc2, Adprm, Tnfrsf12a, Ppp6r1, Vezt, Dpt, Zcchc14, Acyp2, Rcor3, Phf7, Adck5, Rai14, Dnajc19, Trmt10a, Niban2, Dctn4, Nt5c3a, Dnase2, Myh7b, Mgat4b, Usp22, Tor1b, Uchl5, Pxk, Adap2,
Thumpd3, Naa50, Cep350, Usp11, Vmac, Znfx1, Gtf2e1, Cwf19l2, Tada2a, Bbs2, Trim44, Swt1, Tmem167a, Zc3h12c, Leng8, Rassf7, Slc36a4, Pip4p2, Gba1, Rnf40, Slc66a1, Rtf2, Golga4, Ptpn4, Ube2v2,
Terf1, Ap2a1, Trappc4, Wdr24, Cert1, Tab2, Blnk, Slc30a7, Nipa2, F1LT30_RAT, Btbd10, Asb6, Zpr1, Ros1, Rrm1, Rmdn3, Emc1, Rbbp8, Zdhhc21, Dcun1d5, Irf8, Mphosph9, Dhrsx, Noc2l, Mrpl55,
Mavs, Tmem263, Polr2d, Etv5, Mapk4, Nop9, Slit2, Rerg, Mllt1, Gpr107, Lrrfip2, Snx18, Epc2, Leprot, Gtpbp8, Ntn4, Kif3b, Megf9, Ids, Arsa, Phf12, Trim59, Evi5l, Fam174c, Ltv1,
Hsdl1, Lrrc40, Cped1, Gigyf2, Relch, Eipr1, Utp3, Htra2, Pyroxd1, Ncoa6, Akap19, Wdr18, Alg12, Scrn3, Mtrr, Cd302, Macir, Mbd1, C8h11orf71, C4h2orf42, Bloc1s3, Oxgr1, C3h9orf78, Spata7, Scyl2,
Ulk1, Usp28, Mvd, Cdc50b, Nat9, Spryd3, Chd7, Recql, Slc9a6, Pgcka1, RT1-CE4, Ldlrap1, Lman2l, Kcnq1, Ago2, Adam15, Mettl14, Gpm6b, Cgn, Sh3tc1, Ch25h, Spag7, Clec2l, Meak7, Ubl7,
Csk, Mettl25, Kazn, Ppp1r2l1, Gbf1, Fam13a, Mab21l3, Ttc32, Lars2, Faf2, Usp21, Mrps15, Srpk1, Nagpa, Rnf214, Eml1, Wdr48, Pld4, Tek, Foxo3, Mier3, Gnl1, Cyp2r1, C11h3orf38, St3gal3,
Wdr41, Eif1ad, C11h3orf70, Cdk19, Ankrd11, Cygb, Myg1, Cars1, Ghdc, Hdac8, Fam220a, Spatc1, Dus2, Hoxb2, Appl2, Nav2, Angpt2, Cnpy1, Tmem268, Ldah, Aamdc, Tmed8, Phkg2, Bles03, Dusp15,
Thoc3, Ppfibp2, Lca5, Prkcq, Ppp1r14b, Scnn1b, Brd8, Wipi2, Qtman, Ets2, Jagn1, Kdelr3, Ncbp3, Rnf20, Cox15, Tmem260, Ttc27, Atxn1l, Tmem42, Zfp771, Mynn, C8g, Tgif1, Myorg, LOC108348302,
Pcyox1l, Tdrd5, Trmu, Anks6, Smarcc1, Sema3d, Cwc25, Mlkl, Phc1, Pofut1, Pitpnm1, Nod1, Alg9, Zcchc7, Fitm2, Dcaf12, Rab40c, Plk2, Rnaseh1, Shfl, Spata24, Akirin1, Esco1, Nostrin, Ssh2,
Gga2, Prom2, Zcchc2, Rpusd4, Rbm26, Il18bp, Apool, Rnf25, Fastk, Dapk1, Ube3c, Tmem109, Usf3, Khnyn, Nip7, Rrp1, Lpin3, Tp53bp2, Mboat1, Nprl2, Golga2, Ubn1, Rmp24, Mtx3, Gpaa1,
Ube3b, Cox18, Sh2d4a, Nherf2, Mad2l2, Fzd6, Zbtb21, Aadac, Fcer1g, Ckap5, Lix1l, Gngt2, Sema6d, Rcc1, Scaper, Mon1b, Spo11, Blcap, Prkra, Pde4dip, Ddx19a, Arl6, Szt2, LOC102555453-2, Malt1,
Smug1, Fads6, Cryga-2, Klhl20, Ngrn, Dennd5a, Mtres1, Bltp3b, Tradd, Dipk2a, Csf1r, Snrpg, Dnmbp, Leprotl1, Acap3, Grb7, Wdr3, Sf3b3, Slc12a6, Sash1, Rn50_10_0699.2, Pdlim2, Rnf44, Thyn1, Lrp5,
Mterf3, Dnajc16, Coro1c, Mrrf, Patl1, Hdac4, Srp68, Tax1bp3, Gmpr2, Sf3a1, Rassf3, Tie1, Plekhg1, Tmem126a, Kbtbd11, Fbxw11, Dmpk, Fadd, Skida1, Steap4, Ubtd1, Pcdh12, Tnfaip1, Icam2, L3mbtl2
